# GPBP1L1 (GC-rich promoter binding protein 1 like 1)

Organism: Homo sapiens
Source: ChEA3 tissue library, urinary
Content: genes co-expressed with the factor in samples of this tissue

Co-expressed genes (299):
EPS15, AFF1, PUM2, PPP4R3B, SOS1, HEATR5B, AGO4, MAP4K3, GOLPH3L, KLHL24, PDS5A, SEC24B, TRAPPC11, TCAIM, BLTP1, ZMYM2, ATP11B, DCAF17, USF3, ASXL2, BTBD8, PIKFYVE, ELK4, FBXL4, PTBP3,
CCNT2, VPS13D, VPS8, ARID2, STRN, CLOCK, USP34, LRBA, MFSD8, PATJ, TRIM2, RAB3GAP2, ATF7IP, THRB, MARCHF7, TBL1XR1, USP24, NFXL1, BICRAL, ARNT, KDM3A, CD46, DENND1B, GOLGB1, NCKAP1,
TBC1D5, GSK3B, TET2, EIF4E3, ZFP62, TC2N, DDI2, SETD2, CLASP2, USO1, SACM1L, USP53, FNBP1L, NCOA2, UBXN2B, SPIN3, FAM20B, REV1, RYK, RCOR3, GAB1, BRAF, MAP3K2, SPICE1, TMEM131,
RBL2, STAM2, PRDM2, RASA2, ZNF33A, NBEAL1, NCOA1, EFCAB14, FHIP1A, ASH1L, ZC3H11A, OGT, TADA1, PTPN4, KLF3, ZMYM6, WDFY3, ZDHHC23, ZNF680, RAPH1, MYSM1, SPG11, KMT2C, PPM1L, TASOR,
CENPC, AFTPH, TXNIP, TOP2B, SF3B1, ZNF654, DCUN1D1, MOB1B, ZFYVE9, GPD2, PTPN13, CLCN3, XPR1, SP1, PREPL, PIAS1, ZNF776, MAPK10, ZNF436, PPP6R3, RELCH, RABGAP1L, RGPD6, BRWD3, COBLL1,
STXBP3, SLC25A39P1, ALMS1, RP11-255H23.2, PIK3C2A, SP3, OXR1, SPIDR, UHMK1, MTCO3P11, NR1D2, KIAA1143, CNOT6L, TMEM184C, CBR4, SLC19A2, PPP1CB, PIK3CB, ZNF160, ZNF254, CCNG2, ARFGEF2, ITSN2, SNX13, LANCL1,
RP11-539G18.1, RP1-224A6.8, AC026348.1, AHCTF1, GGNBP1, ZNF721, EXOC1, SLC38A1, MFN1, HP1BP3, TENT2, SPRED2, POGZ, FBXO11, SLC38A2, ZNF655, RLF, PDIK1L, MBTD1, SOS2, FRYL, ARHGAP32, NUDT16L2P, OGA, ARMC8,
MARCHF6, RP11-488L18.4, GAREM1, PRSS48, SIDT1, ZBTB44, CAMKMT, WDR26, PGAP1, SCAF11, RP11-553D4.2, POLI, RP1-21O18.3, CCSER1, PDCD6IP, MAN1A2, FAM117B, ZNF252P, DENND2D, PIK3CA, RC3H1, GOLGA4, UBR2, UBE2D3, ZNF41,
ZNF197, SERINC5, SLC10A7, LY75, CDS1, CLASP1, TNKS2, TRIT1, GPR75, RALGAPB, LNPEP, GCC2, NCOA3, ZNF107, ACSM6, TLR5, SEPSECS, SWT1, CNST, ZNF217, CBLB, VPS13C, ARPP19, IFT80, ZFC3H1,
PCMTD2, ESRP1, TDRD5, PIK3R4, NFAT5, TBCK, HSPBAP1, ZNF81, AKAP11, METAP1, KANSL1L, ZBTB40, CEP68, RP11-274B21.1, PSME4, NF1, SESTD1, NUDT4, ZNF292, SPATA31G1, ARFIP1, CYP4Z1, RNPC3, MAGI1, OR7A19P,
NSUN7, NONOP2, RAPGEF2, AHR, TP53INP1, RP11-393I2.2, WDR5B, POF1B, ANAPC4, FOXJ3, ACAP2, EHF, SMAD4, PKN2, VPS13B, INO80D, RP11-384L8.2, CTNND1, MFSD6, VAV3, MARF1, PARP8, ACP6, COG5, MECOM,
ALG13, ITCH, MRPS10P2, KDM5B, BMPR2, ATAD2B, SLC25A36, CAPN13, NUFIP2, GFPT1, MYNN, MKLN1, GCSAM, TLK1, PEX13, AC008810.1, AL135745.1, ATR, UBXN10, AC023271.1, BNIP3P10, RP11-379F4.1, CYP4X1, LNX2
